Organism: Schizosaccharomyces pombe
Source: Gene Ontology annotations
Aspect: biological process
Evidence codes: EXP inferred from experiment; IBA biological aspect of ancestor; IDA direct assay; IEA electronic annotation; IMP mutant phenotype; ISO sequence orthology; ISS sequence or structural similarity

Genes annotated directly (21):
- hmo1: involved in, ISS
- ker1 (DNA-directed RNA polymerase I complex subunit Ker1): involved in, IDA PMID:33536435
- nuc1 (DNA-directed RNA polymerase I core subunit Nuc1): involved in, IDA PMID:33536435; IEA
- rpa12 (DNA-directed RNA polymerase I core subunit Rpa12): involved in, IDA PMID:33536435
- rpa2 (DNA-directed RNA polymerase I core subunit Rpa2): involved in, IDA PMID:33536435; IEA
- rpa43 (DNA-directed RNA polymerase I subunit Rpa43): involved in, IMP PMID:12207036; IDA PMID:33536435; IEA
- rpb10 (DNA-directed RNA polymerase subunit Rpb10): involved in, IDA PMID:33536435
- rpb5 (DNA-directed RNA polymerase subunit Rpb5): involved in, IDA PMID:33536435; IEA
- rpb6 (DNA-directed RNA polymerase subunit Rpb6): involved in, IDA PMID:33536435; IEA
- rpb8 (DNA-directed RNA polymerase subunit Rpb8): involved in, IDA PMID:33536435
- rpc10 (DNA-directed RNA polymerase subunit Rpc10): involved in, IDA PMID:33536435
- rpc19 (DNA-directed RNA polymerase I and III subunit Rpc19): involved in, IDA PMID:33536435
- rpc40 (DNA-directed RNA polymerase I and III subunit Rpc40): involved in, IDA PMID:33536435; IEA
- rrn10 (RNA polymerase I upstream activation factor complex subunit Rrn10): involved in, IMP PMID:12490702
- rrn11: involved in, IDA PMID:12095692; IEA; IBA
- rrn3: involved in, IMP PMID:12207036; IEA; IBA
- rrn5 (RNA polymerase I upstream activation factor complex subunit Rrn5): involved in, IMP PMID:12490702; IBA
- rrn6: involved in, ISO
- rrn7: involved in, IDA PMID:12095692; IDA PMID:25410910
- spp27 (RNA polymerase I upstream activation factor complex subunit Spp27): involved in, EXP PMID:12490702; IBA
- tbp1 (TATA-binding protein): involved in, IDA PMID:9092673

Complexes and other annotated entities (1):
- DNA-directed RNA polymerase I complex: involved in, IDA PMID:33536435

Further genes annotated to more specific terms (1):
rpa49

GO term: transcription initiation at RNA polymerase I promoter
A transcription initiation process that takes place at a RNA polymerase I gene promoter. Ribosomal RNAs (rRNA) genes are transcribed by RNA polymerase I.
Identifier: GO:0006361
Synonyms: transcription initiation from Pol I promoter; transcription initiation from RNA polymerase I promoter
Parent terms: is a DNA-templated transcription initiation; part of transcription by RNA polymerase I
Child terms with annotated genes: RNA polymerase I preinitiation complex assembly (3)
